Disease: otospondylomegaepiphyseal dysplasia, autosomal dominant
Species: Mus musculus
Database: Alliance of Genome Resources disease annotations
Description: An osteochondrodysplasia that is characterized by by autosomal dominant inheritance of mutations in the COL11A2 gene.
Identifier: DOID:0080677
Synonyms: heterozygous OSMED; heterozygous otospondylomegaepiphyseal dysplasia; OSMEDA; Pierre Robin syndrome with fetal chondrodysplasia; Stickler syndrome nonocular type; Stickler syndrome, type 3
Parent terms: is a autosomal dominant disease; is a Stickler syndrome; is a Weissenbacher-Zweymuller syndrome
Evidence codes: IEA electronic annotation

Associated genes (1):
- Col11a2 (collagen, type XI, alpha 2): implicated via orthology, IEA based on COL11A2 (Hsa)
